Organism: Danio rerio
Source: ZFIN single-gene phenotypes, by affected structure or process
Aspect: biological process

Genes whose perturbation gives this phenotype (1):
- ddx41 (DEAD-box helicase 41): (increased process quality) ddx41<sa14887/sa14887> ZDB-PUB-210303-11

Phenotype: cGAS/STING signaling pathway
The series of molecular signals initiated by the binding of a double-stranded DNA or RNA from another organism to cytosolic cyclic GMP-AMP (cGAMP) synthase (cGAS) that activates innate immune responses through production of the second messenger cGAMP, which activates the adaptor STING.
Identifier: GO:0140896
Parent terms: is a cytoplasmic pattern recognition receptor signaling pathway
